Organism: Homo sapiens
Source: Rat Genome Database disease ontology annotations
Evidence codes: IAGP association of genotype and phenotype

Genes annotated directly (1):
- AGK (acylglycerol kinase): IAGP from ClinVar; IAGP from OMIM; IAGP from ClinVar PMID:16199547; 6 more

Disease: cataract 38
A cataract that has material basis in homozygous mutation in the AGK gene on chromosome 7q34.
Identifier: DOID:0110245
Synonyms: AGK-related disorder; AGK-related disorders; CATARACT, AUTOSOMAL RECESSIVE CONGENITAL 5; CATC5; CTRCT38
Parent terms: is a autosomal recessive disease; is a cataract
